antibiotic metabolic process
Sus scrofa, Gene Ontology annotations

The chemical reactions and pathways involving an antibiotic, a substance produced by or derived from certain fungi, bacteria, and other organisms, that can destroy or inhibit the growth of other microorganisms.

Identifier: GO:0016999
Synonyms: antibiotic metabolism
Parent terms: is a metabolic process
Aspect: biological process
Evidence codes: IEA electronic annotation; ISS sequence or structural similarity

Genes annotated directly (1):
- DPEP1 (dipeptidase 1): involved in, IEA; ISS
